# negative regulation of DNA-templated transcription

Organism: Xenopus laevis
Source: Gene Ontology annotations
Aspect: biological process
Evidence codes: IDA direct assay; IEA electronic annotation; IEP expression pattern; IMP mutant phenotype; IPI physical interaction; ISS sequence or structural similarity

Any process that stops, prevents, or reduces the frequency, rate or extent of cellular DNA-templated transcription.

Genes annotated directly (39):
- cbfa2t2.L (CBFA2/RUNX1 translocation partner 2 L homeolog): acts upstream of or within, IEP PMID:12385752; IEA
- cipc.S (CLOCK-interacting pacemaker S homeolog): acts upstream of or within, IEA; ISS
- ctnnb1.L (catenin beta 1 L homeolog): acts upstream of or within, IMP PMID:9473323
- elavl2.L (ELAV like neuron-specific RNA binding protein 2 L homeolog): acts upstream of or within, IDA PMID:16199879
- foxa4.L (forkhead box A4 L homeolog): acts upstream of or within, IDA PMID:15128667
- foxd1.L (forkhead box D1 L homeolog): acts upstream of or within, IDA PMID:9811586
- foxd3.L (forkhead box D3 L homeolog): acts upstream of or within, IDA PMID:11335115; IDA PMID:11493569; IMP PMID:17138566
- foxd3.S (forkhead box D3 S homeolog): acts upstream of or within, IDA PMID:11335115
- foxd4l1.S (forkhead box D4 like 1, gene 1 S homeolog): acts upstream of or within, IDA PMID:11401404
- foxg1.L (forkhead box G1 L homeolog): acts upstream of or within, IMP PMID:10683182; IDA PMID:9811573
- foxk2.L (forkhead box K2 L homeolog): acts upstream of or within, ISS; IEA
- foxo1.L (forkhead box O1 L homeolog): acts upstream of or within, ISS PMID:22510882
- gsk3b.L (glycogen synthase kinase 3 beta L homeolog): acts upstream of or within, IDA PMID:18215320
- gtf2ird1.S (GTF2I repeat domain containing 1 S homeolog): acts upstream of or within, IDA PMID:16055724
- hes1.L (hes family bHLH transcription factor 1 L homeolog): acts upstream of or within, IMP PMID:11677053
- hes2.L (hes family bHLH transcription factor 2 L homeolog): acts upstream of or within, IMP PMID:17008450
- hes4.L (hes family bHLH transcription factor 4 L homeolog): acts upstream of or within, IMP PMID:16316406; IMP PMID:16586347; IMP PMID:17724611
- hes4.S (hes family bHLH transcription factor 4 S homeolog): acts upstream of or within, IMP PMID:10976052; IMP PMID:17724611
- hes7.L (hairy and enhancer of split 7, gene 1 L homeolog): acts upstream of or within, IMP PMID:15935340; ISS
- hesx1.L (HESX homeobox 1 L homeolog): acts upstream of or within, IMP PMID:10498686
- hey1.S (hes related family bHLH transcription factor with YRPW motif 1 S homeolog): acts upstream of or within, IDA PMID:15451171; IMP PMID:15531363
- id3.L (inhibitor of DNA binding 3, HLH protein L homeolog): acts upstream of or within, IEA; ISS
- id3.S (inhibitor of DNA binding 3, HLH protein S homeolog): acts upstream of or within, IEA; ISS
- irx1.L (iroquois homeobox 1 L homeolog): acts upstream of or within, IDA PMID:11171338; IDA PMID:11747072
- not.S (notochord homeobox S homeolog): acts upstream of or within, IDA PMID:11585804
- osr1.L (odd-skipped related transcription factor 1 L homeolog): acts upstream of or within, IMP PMID:17011543
- osr2.S (odd-skipped related transcription factor 2 S homeolog): acts upstream of or within, IMP PMID:17011543
- pou5f3.2.L (POU class 5 homeobox 3, gene 2 L homeolog): acts upstream of or within, IMP PMID:17541407; IMP PMID:18922797
- pou5f3.3.L (POU class 5 homeobox 3, gene 3 L homeolog): acts upstream of or within, IMP PMID:17541407
- ror2.L (receptor tyrosine kinase like orphan receptor 2 L homeolog): acts upstream of or within, IPI with foxg1.L PMID:20823067
- snai1.S (snail family zinc finger 1 S homeolog): acts upstream of or within, IDA PMID:12490555
- sox3.S (SRY-box 3 S homeolog): acts upstream of or within, IDA PMID:14522872
- thrb.L (thyroid hormone receptor, beta L homeolog): acts upstream of or within, IDA PMID:7590246
- ventx1.2.S (VENT homeobox 1, gene 2 S homeolog): acts upstream of or within, IMP PMID:12050139; IMP PMID:9545242
- ventx1.L (VENT homeobox 1 gene 1 L homeolog): acts upstream of or within, IMP PMID:12890483
- ventx3.2.S (VENT homeobox 3, gene 2 S homeolog): acts upstream of or within, IMP PMID:10585564
- wnt1.L (Wnt family member 1 L homeolog): acts upstream of or within, IPI with six3.L PMID:20823067
- zbtb33.S (zinc finger and BTB domain containing 33 S homeolog): acts upstream of or within, IDA PMID:15543138
- zic2.L (Zic family member 2 L homeolog): acts upstream of or within, IMP PMID:16207750; IDA PMID:9634234

Genes annotated directly: acts upstream of or within, ISS (37):
- bap1.L (BRCA1 associated deubiquitinase 1 L homeolog)
- birc5.L (baculoviral IAP repeat containing 5 L homeolog)
- birc5l.L (baculoviral IAP repeat-containing 5 like L homeolog)
- birc5l.S (baculoviral IAP repeat-containing 5 like S homeolog)
- ctbp1.L (C-terminal binding protein 1 L homeolog)
- ctbp2l.S (C-terminal binding protein 2 like S homeolog)
- foxa4.S (forkhead box A4 S homeolog)
- foxd4l1.2.L (forkhead box D4 like 1, gene 2 L homeolog)
- foxn3.S (forkhead box N3 S homeolog)
- foxp2.L (forkhead box P2 L homeolog)
- foxp4.S (forkhead box P4 S homeolog)
- glis2.S (GLIS family zinc finger 2 S homeolog)
- hes1.S (hes family bHLH transcription factor 1 S homeolog)
- hhex.L (hematopoietically expressed homeobox L homeolog)
- irx1.S (iroquois homeobox 1 S homeolog)
- lhx1.L (LIM homeobox 1 L homeolog)
- lhx9.S (LIM homeobox 9 S homeolog)
- loxl2.L (lysyl oxidase like 2 L homeolog)
- mdfic.S (MyoD family inhibitor domain containing S homeolog)
- ncor1.S (nuclear receptor corepressor 1 S homeolog)
- not.L (notochord homeobox L homeolog)
- nr2c1.L (nuclear receptor subfamily 2 group C member 1 L homeolog)
- nr2c1.S (nuclear receptor subfamily 2 group C member 1 S homeolog)
- osr2.L (odd-skipped related transcription factor 2 L homeolog)
- prmt2.L (protein arginine methyltransferase 2 L homeolog)
- prmt6.S (protein arginine methyltransferase 6 S homeolog)
- rest.L (RE1 silencing transcription factor L homeolog)
- rest.S (RE1 silencing transcription factor S homeolog)
- setdb2.S (SET domain bifurcated 2 S homeolog)
- sox14.S (SRY-box 14 S homeolog)
- sox21.S (SRY-box 21 S homeolog)
- tfap2b.L (transcription factor AP-2 beta L homeolog)
- ventx1.S (VENT homeobox 1 gene 1 S homeolog)
- zgpat.L (zinc finger, CCCH-type with G-patch domain L homeolog)
- zic2.S (Zic family member 2 S homeolog)
- znf703.L (zinc finger protein 703 L homeolog)
- znf703.S (zinc finger protein 703 S homeolog)

Genes annotated directly: acts upstream of or within, IEA (70):
cbfa2t3.L, nab1.L, nelfb.L, nacc1.S, cipc.L, zc3h4.S, id2.S, prdm6.S, ovol2.S, id2.L, e2f7.S, zmynd11.S, runx1t1.L, nr1d1.L, zmynd11.L, sap18.L, prdm16.S, pdcd4.L, phf12.S, nacc1.L, gzf1.S, tbx21.L, phf12.L, ring1.S, prdm6.L,
cbfa2t3.S, foxk2.S, ovol2.L, elk3.L, znf423.L, pcgf6.L, hinfp.L, runx1t1.S, cbx4.S, chd8.L, bend5.S, daxx.L, mecp2.S, hivep1.S, hivep1.L, XB5732857.S, nab1.S, chd8.S, e2f8.L, nelfcd.L, zc3h6.S, nr0b1.S, pphln1.L, cbfa2t2.S, cbx4.L,
nr0b2.L, nacc2.L, dmap1.L, pdcd4.S, id4.L, nr0b2.S, e2f7.L, runx2.L, bptf.L, nacc2.S, bptf.S, mecom.S, elk4.S, zmynd8.S, znf865.L, ring1.L, elk3.S, pphln1.S, sap18.S, elk4.L

Further genes annotated to more specific terms (141):
- aurkb.L (aurora kinase B L homeolog)
- aurkb.S (aurora kinase B S homeolog)
- bhlhe40.L (basic helix-loop-helix family member e40 L homeolog)
- bhlhe40.S (basic helix-loop-helix family member e40 S homeolog)
- bhlhe41.L (basic helix-loop-helix family member e41 L homeolog)
- bhlhe41.S (basic helix-loop-helix family member e41 S homeolog)
- ccnd1.L (cyclin D1 L homeolog)
- cdc73.L (cell division cycle 73 L homeolog)
- cdc73.S (cell division cycle 73 S homeolog)
- ctnnbip1.L (catenin beta interacting protein 1 L homeolog)
- ctnnbip1.S (catenin beta interacting protein 1 S homeolog)
- ctr9.S (CTR9 homolog, Paf1/RNA polymerase II complex component S homeolog)
- dact1.S (dishevelled-binding antagonist of beta-catenin 1 S homeolog)
- dr1.L (down-regulator of transcription 1 L homeolog)
- dr1.S (down-regulator of transcription 1 S homeolog)
- drap1.L (DR1-associated protein 1 (negative cofactor 2 alpha) L homeolog)
- drap1.S (DR1-associated protein 1 (negative cofactor 2 alpha) S homeolog)
- dzip1.L (DAZ interacting zinc finger protein 1 L homeolog)
- esr-5.L (bHLH-WRPW transcription factor ESR-5 L homeolog)
- fgf9.S (fibroblast growth factor 9 S homeolog)
- flcn.S (folliculin S homeolog)
- gatad2a.L (GATA zinc finger domain containing 2A L homeolog)
- gatad2a.S (GATA zinc finger domain containing 2A S homeolog)
- gatad2b.S (GATA zinc finger domain containing 2B S homeolog)
- gzf1.L (GDNF inducible zinc finger protein 1 L homeolog)
- hdac3.S (histone deacetylase 3 S homeolog)
- hdac4.L (histone deacetylase 4 L homeolog)
- hdac4.S (histone deacetylase 4 S homeolog)
- hdac5.L (histone deacetylase 5 L homeolog)
- hdac5.S (histone deacetylase 5 S homeolog)
- hdac7.L (histone deacetylase 7 L homeolog)
- hdac7.S (histone deacetylase 7 S homeolog)
- helt.L (helt bHLH transcription factor L homeolog)
- hes3.L (hairy and enhancer of split 3 L homeolog)
- hes3.S (hairy and enhancer of split 3 S homeolog)
- hes5.10.L (hairy and enhancer of split 5 gene 10 L homeolog)
- hes5.10.S (hairy and enhancer of split 5 gene 10 S homeolog)
- hes5.2.L (hairy and enhancer of split 5, gene 2 L homeolog)
- hes5.2.S (hairy and enhancer of split 5, gene 2 S homeolog)
- hes5.3.L (hes family bHLH transcription factor 5, gene 3 L homeolog)
- hes5.3.S (hes family bHLH transcription factor 5, gene 3 S homeolog)
- hes5.4.L (hairy and enhancer of split 5 gene 4 L homeolog)
- hes5.4.S (hairy and enhancer of split 5 gene 4 S homeolog)
- hes5.5.L (hairy and enhancer of split 5 gene 5 L homeolog)
- hes5.5.S (hairy and enhancer of split 5 gene 5 S homeolog)
- hes5.6.L (hairy and enhancer of split 5, gene 6 L homeolog)
- hes5.6.S (hairy and enhancer of split 5, gene 6 S homeolog)
- hes5.7.L (hairy and enhancer of split 5, gene 7 L homeolog)
- hes5.7.S (hairy and enhancer of split 5, gene 7 S homeolog)
- hes5.8.L (hairy and enhancer of split 5, gene 8 L homeolog)
- hes5.8.S (hairy and enhancer of split 5, gene 8 S homeolog)
- hes5.9.L (hairy and enhancer of split 5, gene 9 L homeolog)
- hes5.9.S (hairy and enhancer of split 5, gene 9 S homeolog)
- hes5.L (hes family bHLH transcription factor 5 gene 1 L homeolog)
- hes5.S (hes family bHLH transcription factor 5 gene 1 S homeolog)
- hes6.2.L (hes family bHLH transcription factor 6 L homeolog)
- hes6.2.S (hes family bHLH transcription factor 6 S homeolog)
- hes6.L (hairy and enhancer of split 6, gene 1 L homeolog)
- hes6.S (hairy and enhancer of split 6, gene 1 S homeolog)
- hes7.2.L (hes family bHLH transcription factor 7 L homeolog)
- hes7.2.S (hes family bHLH transcription factor 7 S homeolog)
- hexim1.L (hexamethylene bis-acetamide inducible 1 L homeolog)
- hexim1.S (hexamethylene bis-acetamide inducible 1 S homeolog)
- hey1.L (hes related family bHLH transcription factor with YRPW motif 1 L homeolog)
- hey2.L (hes related family bHLH transcription factor with YRPW motif 2 L homeolog)
- hic1.L (hypermethylated in cancer 1 L homeolog)
- hic2.L (hypermethylated in cancer 2 L homeolog)
- hic2.S (hypermethylated in cancer 2 S homeolog)
- impact.L (impact RWD domain protein L homeolog)
- insm1.L (insulinoma associated 1 L homeolog)
- irx3.L (iroquois homeobox 3 L homeolog)
- kdm1a.L (lysine (K)-specific demethylase 1A L homeolog)
- lbx1.L (ladybird homeobox 1 L homeolog)
- lyar.L (Ly1 antibody reactive L homeolog)
- maf1.L (MAF1 homolog, negative regulator of RNA polymerase III L homeolog)
- mxd1.L (MAX dimerization protein 1 L homeolog)
- mxd1.S (MAX dimerization protein 1 S homeolog)
- ncor1.L (nuclear receptor corepressor 1 L homeolog)
- ncor2.S (nuclear receptor corepressor 2 S homeolog)
- nfx1.S (nuclear transcription factor, X-box binding 1 S homeolog)
- notch1.S (notch 1 receptor S homeolog)
- nr0b1.L (nuclear receptor subfamily 0 group B member 1 L homeolog)
- nr2f6.L (nuclear receptor subfamily 2 group F member 6 L homeolog)
- nr2f6.S (nuclear receptor subfamily 2 group F member 6 S homeolog)
- paf1.L (PAF1 homolog, Paf1/RNA polymerase II complex component L homeolog)
- parp1.L (poly(ADP-ribose) polymerase 1 L homeolog)
- pax2.L (paired box 2 L homeolog)
- pcgf2.L (polycomb group ring finger 2 L homeolog)
- pcgf2.S (polycomb group ring finger 2 S homeolog)
- plk1.S (polo like kinase 1 S homeolog)
- ppp1r10.S (protein phosphatase 1 regulatory subunit 10 S homeolog)
- prdm1.L (PR domain 1 L homeolog)
- prdm1.S (PR domain 1 S homeolog)
- rbpj.L (recombination signal binding protein for immunoglobulin kappa J region L homeolog)
- rbpj.S (recombination signal binding protein for immunoglobulin kappa J region S homeolog)
- ripply2.2.S (ripply2 homolog, gene 2 S homeolog)
- ripply2.S (ripply transcriptional repressor 2 S homeolog)
- ripply3.S (ripply transcriptional repressor 3 S homeolog)
- rita1.L (RBPJ interacting and tubulin associated 1 L homeolog)
- rnf168.L (ring finger protein 168, E3 ubiquitin protein ligase L homeolog)
- rnf8.L (ring finger protein 8, E3 ubiquitin protein ligase L homeolog)
- rnf8.S (ring finger protein 8, E3 ubiquitin protein ligase S homeolog)
- rreb1.L (ras responsive element binding protein 1 L homeolog)
- rreb1.S (ras responsive element binding protein 1 S homeolog)
- sall1.L (spalt-like transcription factor 1 L homeolog)
- sall1.S (spalt-like transcription factor 1 S homeolog)
- sall4.L (spalt-like transcription factor 4 L homeolog)
- sap30l.L (SAP30-like L homeolog)
- sap30l.S (SAP30-like S homeolog)
- sfrp5.L (secreted frizzled-related protein 5 L homeolog)
- sin3a.L (SIN3 transcription regulator family member A L homeolog)
- sin3a.S (SIN3 transcription regulator family member A S homeolog)
- smyd2.L (SET and MYND domain containing 2 L homeolog)
- smyd2.S (SET and MYND domain containing 2 S homeolog)
- sox17b.S (SRY (sex determining region Y)-box 17 beta, gene 1 S homeolog)
- spdef.S (SAM pointed domain containing ETS transcription factor S homeolog)
- sufu.L (SUFU negative regulator of hedgehog signaling L homeolog)
- sufu.S (SUFU negative regulator of hedgehog signaling S homeolog)
- supt4h1.L (SPT4 homolog, DSIF elongation factor subunit L homeolog)
- taf3.S (TATA-box binding protein associated factor 3 S homeolog)
- tcf21.L (transcription factor 21 L homeolog)
- tcf7l1.L (transcription factor 7 like 1 L homeolog)
- tle4.S (TLE family member 4, transcriptional corepressor S homeolog)
- tpr.S (translocated promoter region, nuclear basket protein S homeolog)
- uhrf1.S (ubiquitin-like with PHD and ring finger domains 1 S homeolog)
- wdr82.L (WD repeat domain 82 L homeolog)
- wdr82.S (WD repeat domain 82 S homeolog)
- wt1.L (WT1 transcription factor L homeolog)
- wt1.S (WT1 transcription factor S homeolog)
- wwp2.L (WW domain containing E3 ubiquitin protein ligase 2 L homeolog)
- zbtb18.L (zinc finger and BTB domain containing 18 L homeolog)
- zeb1.L (zinc finger E-box binding homeobox 1 L homeolog)
- zeb1.S (zinc finger E-box binding homeobox 1 S homeolog)
- zeb2.S (zinc finger E-box binding homeobox 2 S homeolog)
- zfpm1.L (zinc finger protein, FOG family member 1 L homeolog)
- zfpm1.S (zinc finger protein, FOG family member 1 S homeolog)
- zhx2.S (zinc fingers and homeoboxes 2 S homeolog)
- znf208.L (zinc finger protein 208 L homeolog)
- znf585a.L (zinc finger protein 585A L homeolog)
- znf652.L (zinc finger protein 652 L homeolog)
- znf652.S (zinc finger protein 652 S homeolog)

Identifier: GO:0045892
Synonyms: down regulation of transcription, DNA-dependent; down-regulation of transcription, DNA-dependent; downregulation of transcription, DNA-dependent; negative regulation of cellular transcription, DNA-dependent; negative regulation of transcription, DNA-dependent; negative regulation of transcription, DNA-templated
Parent terms: is a regulation of DNA-templated transcription; is a negative regulation of RNA biosynthetic process
Regulates: negatively regulates DNA-templated transcription
Child terms with annotated genes: negative regulation of transcription by RNA polymerase II (179); negative regulation of transcription by RNA polymerase III (1); negative regulation of DNA-templated transcription, elongation (7); negative regulation of lncRNA transcription (2)
